leading edge cell differentiation (GO:0035026)
Homo sapiens, miEAA, GO Annotations indirect mature

microRNAs (30):
hsa-miR-106b-5p, hsa-miR-129-5p, hsa-miR-1323, hsa-miR-144-3p, hsa-miR-146b-3p, hsa-miR-190a-5p, hsa-miR-190b-5p, hsa-miR-26b-5p, hsa-miR-3157-3p, hsa-miR-3173-5p, hsa-miR-3179, hsa-miR-335-5p, hsa-miR-376a-5p, hsa-miR-4272, hsa-miR-4677-3p, hsa-miR-4693-3p, hsa-miR-4760-5p, hsa-miR-4764-5p, hsa-miR-548o-3p, hsa-miR-604, hsa-miR-647, hsa-miR-6757-5p, hsa-miR-6799-3p, hsa-miR-6864-5p, hsa-miR-7515,
hsa-miR-7976, hsa-miR-8061, hsa-miR-874-3p, hsa-miR-93-3p, hsa-miR-93-5p
